# Type 1 plasminogen deficiency

Organism: Homo sapiens
Source: Enrichr library Rare Diseases GeneRIF ARCHS4 Predictions
Set type: genes associated with a disease
Resource: https://www.ncbi.nlm.nih.gov/gene/about-generif

Genes (200):
ABCC1 ABLIM3 ACO1 ACSL4 ACTN1 ACTN4 ADAM9 ADGRA2 AMBP ANO6 ANXA5 APLP2 APOH ARHGAP31 ASGR2 ATP13A3 ATRN BMP1 C1R C1S C2 C3 C4A CAPN2 CAPNS1
CAV1 CAVIN1 CD151 CD248 CD81 CDC42BPB CDC42EP1 CFB CHMP4B CHPF2 CKAP4 CLIC4 COL12A1 COL5A1 COL6A1 COL6A2 COL6A3 CRIM1 CTSA CTSZ CYB5R3 DRAM1 ECE1 EFEMP2 EHD1
EHD2 EMILIN1 ENG EPAS1 EVC EXT1 FAM20C FBN1 FKBP10 FLII FLNA FN1 FNDC3B FRMD6 FSTL1 FURIN GAA GALNT2 GAS6 GNAI2 GNS GRINA GRN H6PD HDLBP
HEG1 HTRA1 ICAM1 IER3 IGF2R IGFBP4 IL13RA1 INF2 ISY1-RAB43 ITGB1 ITGB5 ITIH3 KIRREL1 LAMB1 LAMB2 LAMC1 LAMP1 LASP1 LGALS1 LMNA LOX LOXL2 LRP1 LRP10 LTBP2
MAPKAPK2 MGAT1 MGAT4B MICAL2 MMP14 MMP2 MOGS MRC2 MVP MXRA8 MYH9 MYL9 MYO1C MYO9B MYOF NAGLU NDST1 NFE2L1 NIBAN2 NID1 NOMO1 NOMO2 NT5E NUCB1 OAF
OSMR P4HB PAH PALM2AKAP2 PARVA PDCD1LG2 PDGFRB PDLIM7 PLEKHM2 PLOD1 PLOD3 PLXNB2 PLXND1 PNPLA6 POFUT2 PPARD PROC PTTG1IP PVR PXDC1 RAB11FIP5 RAB5C RCN3 RHOC RRAS
RRBP1 SBNO2 SDF4 SEC61A1 SERPIND1 SERPINF2 SH3PXD2A SHC1 SIRPA SLC12A4 SLC16A3 SLC39A13 SLC39A14 SLC39A7 SMPD1 SNX33 SNX9 SPHK1 SPSB1 SQSTM1 SRC STEAP3 SURF4 SYDE1 TBC1D2B
TFE3 TGFBI TGFBR2 TGOLN2 THBS1 TIMP2 TLN1 TMBIM1 TMEM127 TMEM214 TMEM63B TNFRSF12A TNFRSF1A TNIP1 TNS3 TPD52L2 TPM4 TRAM1 TRAM2 TSPAN4 VASN VEGFC WDR1 ZDHHC5 ZYX
